# THAP12 (THAP domain containing 12)

Organism: Homo sapiens
Source: ChEA3 tissue library, lymphatic
Content: genes co-expressed with the factor in samples of this tissue

Co-expressed genes (300):
UBP1, YTHDC1, WDR82, EIF3E, PPP4R3A, SENP6, DDX50, ZBTB14, CDV3, PCMTD2, URI1, BMI1, SFPQ, NSA2, RPS17, PHF10, HNRNPDL, RPL26, PSIP1, PDCD2, UBL3, TERF2IP, ETS1, RPL22, MAGEE1,
GPRASP1, RFXAP, ERCC5, PRP4K, CNOT11, HNRNPH1, ARF6, FBXL3, MBTD1, RBM27, ATG14, CMPK1, PPP4R3B, ZBTB18, TOP2B, PPP3R1, PURB, BRD7, MORF4L1, MSL1, SF3B1, RPS6, RPL6, USP7, TMX4,
KCMF1, ZC3H11A, PCNP, HNRNPD, LBH, SART1, PPP1CC, HNRNPUL2, RYBP, PPM1B, UBA2, DCAF17, TMEM248, ZMYND11, RBBP6, RPL7, PSME4, RPS24, NACA, TSLIG3B, SUZ12, FBXO11, MATR3, MSL2, DYNLL2,
EIF2A, SYNCRIP, RPL27, STT3B, FBXO33, MEX3C, ZFP91, EEF1B2, CEP120, DDHD2, WTAP, CGGBP1, SLAIN1, THOC1, ZNF146, RPS3A, ATP6V1G2, USP12, CLK1, GLS, FNTA, DCAF16, CDKN1B, RPS20, RNF220,
NAP1L2, ICE2, ANKRD13A, PIK3CA, RASA3, SET, MALT1, PM20D2, MAGEH1, CREBZF, CCDC112, UBTD2, CREBL2, HNRNPA3, NSMAF, TRAV6, ICE1, DNAJC21, AGL, UBE2E1, SIRT1, RPL37, HNRNPUL1, RDH14, ZNF12,
NSMCE3, B3GNT2, RANBP6, NPM1, MCL1, RAD21, AC006449.1, AC006449.2, RPL23, RPS11, GPBP1, STK17A, TAF4, SCAF8, EEF1G, RPL11, ZFP62, LYAR, HECA, DHFR2, JOSD1, SP3, RPS25, RPL23AP42, TNKS2,
RPS4X, TRIM44, EEF1A1, CTCF, TOPBP1, CCDC42, KDM3B, TATDN2, CD5, DDX42, THUMPD1, ZBTB1, PPP3CB, SLFN11, CNOT6L, ZNF181, FXR1, KHDRBS1, PPWD1, MKRN1, BAZ1B, SUDS3, TRAV17, NAP1L3, TPT1,
GSPT1, ANKHD1, ZNF101, EVI2A, ZDHHC17, FAM107B, GPCPD1, RNF145, CCDC39, PPIL4, TIA1, YBX1, ATL1, EBAG9, PIK3R1, CHMP4B, LSM14A, ARHGAP42, KHNYN, TMEM167B, PBX2, RPS23, RPL10A, ZDHHC2, NOL11,
BTBD1, PPP2R5E, CACTIN, FBL, PABPC1P7, PPP2R5A, NPHP3, EPB41, VPS54, AP1S2, KRR1, BIRC2, SMAD4, DDX18, FCF1, ZNF853, DHX36, PRPF39, TRAV12-3, ZNF184, ZNF329, PRPF3, HP1BP3, C2CD5, PAXBP1,
PRKCB, CEP290, RP3-347M6.1, TRBV29-1, BLMH, ERAP2, UHRF2, GTF2IP4, H2AZ2, TAF15, CDR2, CA11, CMTM3, CCNT2, RP11-437B10.1, ACTR2, CUL4A, LEMD3, HNRNPL, RBM15B, PPIG, VHL, MTMR1, EIF4B, LSM14B,
RPL24, SAFB2, ZMAT1, PRPF38B, RBM17, ARRDC3, PNRC2, GOPC, FNBP4, KCTD2, CDK11B, CDK17, ZFP36L2, ZNF204P, CEBPZ, TRAV29DV5, STK24, ALKBH5, ARL4C, BNIP3P9, FAM76B, ZBTB4, ALKBH8, ASXL1, RPL19,
ATL2, ABHD17A, PNMA1, RPS15A, IPO8, HABP4, UPF3A, USP16, AHSA2P, NAA30, WDR75, RPS12, LRRC39, MAF1, BRD9, ENSA, MARCHF9, GNB1, TMIE, MCMBP, SEPTIN9, ANKIB1, ARGLU1, OMA1, WIPF1
